TMEM259 (Homo sapiens): relations recorded in MSigDB transcription factor motif sets

TMEM259 has its expression controlled by ITGAL; PITX2.